GO term: cholest-5-ene-3-beta,7-alpha-diol 3-beta-dehydrogenase activity
Species: Rattus norvegicus
Database: Gene Ontology annotations
Description: Catalysis of the reaction: NAD+ + 7-alpha-hydroxycholesterol = NADH + H+ + 7-alpha-hydroxycholest-4-en-3-one.
Identifier: GO:0047016
Parent terms: is a oxidoreductase activity, acting on the CH-OH group of donors, NAD or NADP as acceptor
Aspect: molecular function
Evidence codes: IDA direct assay; IEA electronic annotation; ISO sequence orthology; ISS sequence or structural similarity

Genes annotated directly (1):
- Hsd3b7 (hydroxy-delta-5-steroid dehydrogenase, 3 beta- and steroid delta-isomerase 7): enables, IDA PMID:16081591; IEA; ISS; ISO
